Organism: Homo sapiens
Source: Rat Genome Database disease ontology annotations
Evidence codes: EXP inferred from experiment; IAGP association of genotype and phenotype

Genes annotated directly (1):
- KCNE3 (potassium voltage-gated channel subfamily E regulatory subunit 3): EXP from CTD; IAGP from OMIM; IAGP from ClinVar PMID:18209471; 4 more

Disease: Brugada syndrome 6
A Brugada syndrome that has material basis in heterozygous mutation in the KCNE3 gene on chromosome 11q13.
Identifier: DOID:0110223
Synonyms: BRGDA6
Parent terms: is a Brugada syndrome
